Organism: Rattus norvegicus
Source: Gene Ontology annotations
Aspect: biological process
Evidence codes: IEP expression pattern; ISO sequence orthology

Genes annotated directly (2):
- Chrm1 (cholinergic receptor, muscarinic 1): involved in, ISO
- Clock: involved in, IEP PMID:10095082

Genes annotated directly: acts upstream of or within, ISO (4):
- Atoh7 (atonal bHLH transcription factor 7)
- Id2 (inhibitor of DNA binding 2)
- Phlpp1 (PH domain and leucine rich repeat protein phosphatase 1)
- Sox14 (SRY-box transcription factor 14)

Further genes annotated to more specific terms (24):
Aanat Bhlhe40 Crtc1 Cry1 Cry2 Fbxl21 Fbxl3 Mta1 Nr2f6 Opn4 Opn5 Pde6b Per1 Per2 Per3 Pml Ppp1ca Ppp1cb Ppp1cc Rbm4 Rbm4b Sik1 Tp53 Usp2

GO term: entrainment of circadian clock
The synchronization of a circadian rhythm to environmental time cues such as light.
Identifier: GO:0009649
Parent terms: is a response to external stimulus; is a regulation of circadian rhythm
Child terms with annotated genes: entrainment of circadian clock by photoperiod (26)
